Cell type: Diencephalon inhibitory neuron, Brain
Species: Mus musculus
Database: CellMarker 2.0
Papers: Organoid single-cell genomic atlas uncovers human-specific features of brain development. Nature 2019 (PMID 31619793)
Tissue: Brain
Condition: normal

Marker genes (2):
- Rspo3 (R-spondin 3): experiment (PMID 31619793)
- Pcp4 (Purkinje cell protein 4): experiment (PMID 31619793)
